Organism: Sus scrofa
Source: Gene Ontology annotations
Aspect: molecular function
Evidence codes: IBA biological aspect of ancestor; IEA electronic annotation

Genes annotated directly (1):
- PNPT1: enables, IEA; IBA

GO term: polyribonucleotide nucleotidyltransferase activity
Catalysis of the reaction: RNA(n+1) + phosphate = RNA(n) + a nucleoside diphosphate.
Identifier: GO:0004654
Parent terms: is a nucleotidyltransferase activity
